Organism: Homo sapiens
Source: Enrichr library Rummagene transcription factors
Set type: gene sets mined from supplementary tables of open-access papers
Resource: https://rummagene.com/

Genes (730):
CTSE, RCCD1, CSPG4, SLC25A27, CYB5A, CROT, DLX6, HDAC5, SEMA3F, ADAM32, PRMT2, FOLH1, ST13P5, LEFTY2, ST13, ADGRF4, TMPRSS5, MAMLD1, CISH, POU5F1B, PELO, PHAX, SAR1B, AQP6, TRIM63,
GNRH1, IGF1R, C2CD4A, CAPN12, CHST4, MPZ, EDDM3A, RSU1, ELL2, JMJD4, AKR1B10, HSDL2, JAG2, PRSS1, SLC1A1, EDDM3B, PPP1R1B, DHRS9, VAX2, LRFN4, ANKRD54, CCNYL3, RASD2, AMD1, POMC,
ITPR1, ENTREP1, PM20D2, HES2, GNAZ, CCNYL2, MED30, SNX22, MYO1H, HRK, TEKT3, FRMD8, TBC1D9, PTS, DDX51, FXYD6P3, FARP1, IL20RA, MFSD2A, NR2C2AP, HLF, MAP9, FAM111A, MFGE8, SNRPC,
C2CD4D, LEPR, FAM181B, LRRC8D, YPEL1, CUBN, RGMA, TSPYL5, BTBD3, UMODL1, COL19A1, EEF2K, C4B_2, SETD7, GPD1L, ITGA10, MICALL1, IL17B, PRSS3P2, CBS, SLC16A9, TUB, FTMT, DNPEP, ERO1A,
PPM1J, MFAP3L, KANK1, DOK5, ALK, CYP27A1, AGR2, FXYD6, LBP, FAM8A1, MAP7D3, PADI2, RGR, UTP15, CYP4F2, KCNK5, PES1, PDZRN3, FAM171A1, ESS2, PLA2G4F, RNF222, RBP7, ALCAM, UGT2B10,
ACTR3B, RNF8, SLC7A2, CHMP4C, APBA1, NUDT3, FOXC2, SLC25A46, TSPOAP1, COL9A1, MEGF9, CTF1, RLBP1, TNFRSF10D, EIF3L, DNER, IRS2, SLC7A8, KRTAP5-2, FGFR2, SMTN, PLEKHA8, SFT2D2, NPAS3, OSR1,
DAPK2, PDE9A, EIF3D, PKIB, NPY5R, RALB, CEP95, PLEKHA8P1, SOSTDC1, PICK1, CHDH, SMOC1, TP53BP1, CYP4F12, GABBR2, EPHB1, TSPAN15, MXRA7, CLCA2, PALM2AKAP2, FAF2, RYR3, TMEM63C, MBOAT1, FOXA1,
WDR55, COLEC11, KLHL38, VGLL1, ANKRD6, FOXC1, ADORA1, FOXRED2, CALM2, ABT1, POLDIP3, CHST3, CRYAB, PRELP, KCNQ3, SLC4A8, ZCCHC10, GDPD2, FRMD4B, CASP14, LYSMD4, YPEL3, ID4, SOX8, B3GNT7,
VXN, SLC37A4, SLC35F3, SRC, FZD9, UGT2B11, ST3GAL6, CNTNAP2, FBP1, GUCY1A1, MDFI, SLC35C1, MTCH1, OTX1, NDRG2, SCRG1, TLE2, CADM1, SPINK5, TBC1D1, ROPN1, PEG10, ZBTB8B, SGCE, SMYD1,
CMTM5, ST8SIA1, CYP2D6, EMILIN3, CDK19, SLC26A2, COQ8A, ACR, ERRFI1, LIMA1, GAS2L2, PRR15, EPGN, TFPI2, ACTG2, STARD4, FPGS, TAFA3, FOXL1, DTWD2, SLC6A14, CDC42EP1, GABRQ, ATG12, TRDMT1,
NCAN, GCHFR, CCDC92, SLC9A7, LGR6, HRCT1, MOGAT2, ST13P4, MAN2A1, OPRK1, SIDT1, FAHD2B, FBXO36, SMO, KIFC3, ARHGEF2, UGT2B17, CUTA, SMARCB1, RASGEF1C, TPM2, HIP1R, SLC15A1, TRPV4, VIT,
FAM199X, IRF2BP2, GGA1, HDHD5, TTYH1, ITPKB, SLC60A1, KITLG, GSR, CYP4B1, POLR1H, TNIK, SYNM, DNAL4, MTHFD1L, IQGAP2, HABP4, SPOPL, ZNF821, UGT2B7, CCDC14, ROPN1B, BCL11A, SEMA3E, ABTB2,
FBXO17, ATP8B1, SHC4, NRBP2, HNMT, NT5C3B, WDSUB1, STEAP2, DBNDD2, TRIM29, SLC41A3, PRSS2, CTSL, MKNK2, AQP5, CARD14, ANKRD52, SAYSD1, SCUBE3, GALNT6, CDYL2, MAB21L4, TUBA3D, CMTM7, MPL,
AARD, MYBL1, AR, RPP21, RAD51B, FAHD2A, TFAP2C, KIAA0825, SERPINE2, CYB5R2, NDUFB9, KANK4, FAM78B, GNG12, TNFRSF10B, UNC45A, ABCA13, FBXO32, SAPCD1, GDF5, MCCC2, GSKIP, IL17RB, KRT2, DPF2,
KCNMB1, TNFRSF10C, SLC51A, FAM81A, ATF4, EPHX4, TMEM192, SDK2, GREB1L, CD274, ADGRV1, PLEKHD1, GNG7, KRT18, KLK10, KLHDC3, MACIR, CALB2, ACP3, SYTL5, COL9A3, HAPLN3, PC, PDCD7, RASL12,
PMP22, HECW2, TAB1, PODXL2, RABL3, PRKY, RXRB, VEPH1, TMEM139, UGCG, NAT2, BMAL2, EFCAB11, RP2, UNC80, DGAT2, FBXL22, PLEKHB1, TNPO1, POU5F1, ACTA1, TOMM22, ZNF454, FKBP5, C4B,
PRSS33, LGALSL, SFRP1, HSPA4, TM4SF1, KCNQ4, SUPT3H, RUSC2, ESYT3, KIAA1755, MYORG, CITED4, TARBP1, SUN2, LEMD1, LARP4, SGPL1, MIA, TMCC2, TMEM231, CBY1, SUSD5, CHST5, ASPNAT, RGS9,
PRPSAP1, UGDH, DIRAS1, EBAG9, DGKD, STK38, P2RY2, PPM1F, TMEM144, SLFNL1, GASK1A, PLA2G4E, PDXP, NOL4L, SLF1, MR1, S100A1, FASN, SACK1A, KRT15, CRACDL, SMOX, H2AC12, FRS3, DRG1,
MEF2A, SP6, ELF5, POLR2M, BIVM, ATG16L1, FOLH1B, SCARB1, SOX4, GHITM, TOMM20, POLR2F, SRSF12, EHMT1, DUSP4, HAPLN4, SEC16A, MYLK, ADSL, IL15, NHLRC1, SLC43A3, LIMK2, FNDC4, RGMB,
NAT1, TRPM6, ART3, RAB19, SRF, EFR3B, FAM216A, CUTC, SYT17, AIF1L, CRAT, SLC44A2, MYZAP, ERGIC1, THOC5, PFDN4, NGEF, CERT1, EN1, THRB, VTCN1, PAPSS1, LURAP1L, RASAL1, IL13RA1,
KRT9, SOX10, POF1B, KALRN, IDH1, S100B, EIF3E, MAPRE2, TMOD2, NRIP1, SLC29A1, MRAS, IL1RAPL2, GRM6, RGN, GDPD5, DHCR24, MEGF10, TEX14, CTSV, LMO3, CRYBG3, PCSK1N, MLPH, CHST6,
KRTAP5-7, ARHGEF9, RNASEL, DBNDD1, USP40, RPUSD3, VAV3, TCHH, TMEM86A, CA6, MORC2, RAB27B, EPB41L4A, MLC1, SNCAIP, ZDHHC8, LIMS2, PEBP1, DNAJB6, TPBG, TMPRSS12, TBC1D22B, WWP2, RAP2C, CYP39A1,
AKAP1, ARF3, BLVRA, GCOM1, RAD50, TRIM62, HTT, COL11A2, PRG2, LRRFIP1, H1-6, MYL9, RTKN, CDKAL1, YWHAH, SPG11, TRIM34, UGT2B4, HACD1, NCEH1, SPECC1, AFF1, TNFRSF10A, GPR39, NTRK3,
SEMA6C, COL2A1, PNMA8A, LOXL4, PCIF1, GPRC5B, CYP2D7, DLX5, GATA3, EEIG2, SIX3, GFRA3, HARS2, PLD6, CYP1B1, FRMD3, SNORC, TUBA3C, MELTF, UGT8, PRR18, GABRP, PCSK9, UGT2B28, SHOC1,
POC5, TTC8, QRICH2, SMAD6, NFIX, NRTN, PRKX, CCHCR1, CA12, FRMD8P1, CHRM1, PTGR1, NCMAP, TESMIN, GLDN, MSH3, MFN2, RCAN1, P2RY1, KLRG2, TEC, GCAT, SLC26A1, ELOVL5, CCNYL1,
PHETA2, LY6G5B, DCLK2, WFDC1, COBL, UGT2B15, AMPH, KRT23, CASP8, C4A, GLA, CCDC167, VWA5B2, DGCR2, MTSS2, CADPS2, DPYSL2, PREP, ACSL5, TAF11, CHADL, TSPAN33, TBX19, PTPRZ1, KRT81,
NPY1R, NALCN, EPHB3, PRSS3, DLG5, LCTL, KRT83, TCF7L1, RGS2, AKR1B15, KNDC1, OCA2, GRB14, CHPT1, KRTAP5-10, MAB21L3, GPM6B, MUC5B, SAMD15, TMEM184C, DDO, NIPAL3, ITGA6, COL9A2, TMEM167A,
AQP2, MCC, ANKS6, ETFDH, SULT2B1, KCNK2, NMUR1, SEMA3C, RASGRP1, ZP2, MTMR12, CHRM3, RNF148, MYOZ1, COL28A1, CABYR, ZNF521, PROSER2, SOX6, PCARE, TSPAN1, TG, RARB, TRIM2, PHF5A,
ABCA12, TTLL2, MUC16, CASP7, TBCC, SCML2, ZFYVE16, TMEM158, CREB3L2, CXCL17, DYNC1I1, GALNT10, RFLNA, IL12RB2, PITPNM2, ADRA2B, ACACA, EXTL1, SYNJ2BP, ARTN, CRISPLD1, RCN2, CRIPT, COMMD10, KLHL30,
ZNF76, ITGB8, KRT78, MAST4, CYP4F11

Gene set: PMC9061835-41523 2022 425 MOESM1 ESM.xlsx-S3 Differential GEX-Table-S3 Differential Expression Analysis Results For SOX10-high Versus SOX10-low TNBCs From The TGCA And METABRIC Expression Datasets SOX10
Study: PMC9061835
